Organism: Candida dubliniensis CD36
Source: Gene Ontology annotations
Aspect: molecular function
Evidence codes: IEA electronic annotation

Genes annotated directly (1):
- RIB4 (lumazine synthase): enables, IEA

GO term: riboflavin binding
Binding to riboflavin.
Identifier: GO:1902444
Parent terms: is a anion binding; is a heterocyclic compound binding
